Organism: Homo sapiens
Source: LncTarD

Positively regulated targets (2):
- E-cadherin: Papillary thyroid carcinoma, cell proliferation(+);cell migration(+);cell invasion(+);apoptosis process(-); PMID 31556116
- TP53 (tumor protein p53): Papillary thyroid carcinoma, cell proliferation(+);cell migration(+);cell invasion(+);apoptosis process(-); PMID 31556116

Negatively regulated targets (3):
- Vimentin: Papillary thyroid carcinoma, cell proliferation(+);cell migration(+);cell invasion(+);apoptosis process(-); PMID 31556116
- EPHB2 (EPH receptor B2): Papillary thyroid carcinoma, cell proliferation(+);cell migration(+);cell invasion(+);apoptosis process(-); PMID 31556116
- DDX5 (DEAD-box helicase 5): Thyroid cancer, interact with protein, cell invasion(+);cell migration(+); PMID 32939012

Regulator (lncRNA or gene): SLC26A4-AS1 (SLC26A4 antisense RNA 1)
